Disease: lung non-small cell carcinoma
Species: Rattus norvegicus
Database: Alliance of Genome Resources disease annotations
Description: A lung carcinoma that is characterized as any type of epithelial lung cancer other than small cell lung carcinoma.
Identifier: DOID:3908
Synonyms: non-small cell lung cancer; nonsmall cell lung cancer; non-small-cell lung carcinomas; NSCLC
Parent terms: is a bronchus carcinoma; is a lung carcinoma
Child terms with annotated genes: lung non-squamous non-small cell carcinoma (1); lung squamous cell carcinoma (61); lung adenocarcinoma (160); lung large cell carcinoma (4)
Evidence codes: IEA electronic annotation; IEP expression pattern

Associated genes (297):
- Abcb1a: implicated via orthology, IEA based on ABCB1 (Hsa)
- Abcb1b: implicated via orthology, IEA based on ABCB1 (Hsa)
- Abcc2: implicated via orthology, IEA based on ABCC2 (Hsa)
- Abl1: marker via orthology, IEA based on ABL1 (Hsa)
- Ackr1 (atypical chemokine receptor 1 (Duffy blood group)): marker via orthology, IEA based on ACKR1 (Hsa)
- Acvr1b: implicated via orthology, IEA based on ACVR1B (Hsa)
- Ada: marker via orthology, IEA based on ADA (Hsa)
- Adam28: implicated via orthology, IEA based on ADAM28 (Hsa)
- Ager: marker via orthology, IEA based on AGER (Hsa)
- Akt1: marker via orthology, IEA based on AKT1 (Hsa)
- Akt3: marker via orthology, IEA based on AKT3 (Hsa)
- Alb: marker via orthology, IEA based on ALB (Hsa)
- Amd1: implicated via orthology, IEA based on AMD1 (Hsa)
- Apaf1: marker via orthology, IEA based on APAF1 (Hsa)
- Arid1a: implicated via orthology, IEA based on ARID1A (Hsa) | marker via orthology, IEA based on ARID1A (Hsa)
- Arid1b: implicated via orthology, IEA based on ARID1B (Hsa)
- Arpc5: marker via orthology, IEA based on ARPC5 (Hsa)
- Atm: implicated via orthology, IEA based on ATM (Hsa) | marker via orthology, IEA based on ATM (Hsa)
- Axin1: marker via orthology, IEA based on AXIN1 (Hsa)
- Bad: implicated via orthology, IEA based on BAD (Hsa)
- Bag6: implicated via orthology, IEA based on BAG6 (Hsa)
- Bambi: marker via orthology, IEA based on BAMBI (Hsa)
- Bax: marker via orthology, IEA based on BAX (Hsa)
- Bax-ps2: marker via orthology, IEA based on BAX (Hsa)
- Bbc3: marker via orthology, IEA based on BBC3 (Hsa)
- Bcl11a: marker via orthology, IEA based on BCL11A (Hsa)
- Bcorl1: marker via orthology, IEA based on BCORL1 (Hsa)
- Birc2: marker via orthology, IEA based on BIRC2 (Hsa)
- Birc3: marker via orthology, IEA based on BIRC3 (Hsa)
- Brca1: implicated via orthology, IEA based on BRCA1 (Hsa) | marker via orthology, IEA based on BRCA1 (Hsa)
- Brd7: marker via orthology, IEA based on BRD7 (Hsa)
- Ca12: implicated via orthology, IEA based on CA12 (Hsa)
- Ca9: implicated via orthology, IEA based on CA9 (Hsa)
- Calr: marker via orthology, IEA based on CALR (Hsa)
- Casp3: implicated via orthology, IEA based on CASP3 (Hsa)
- Casp6 (caspase 6): marker via orthology, IEA based on CASP6 (Hsa)
- Casp7: implicated via orthology, IEA based on CASP7 (Hsa)
- Casp9: marker via orthology, IEA based on CASP9 (Hsa)
- Cbl: implicated via orthology, IEA based on CBL (Hsa)
- Cblb: implicated via orthology, IEA based on CBLB (Hsa)
- Ccnd1: implicated via orthology, IEA based on CCND1 (Hsa) | marker via orthology, IEA based on CCND1 (Hsa)
- Ccnd2: marker via orthology, IEA based on CCND2 (Hsa)
- Ccne1: marker via orthology, IEA based on CCNE1 (Hsa)
- Cda: implicated via orthology, IEA based on CDA (Hsa)
- Cdh13: implicated via orthology, IEA based on CDH13 (Hsa)
- Cdk4: implicated via orthology, IEA based on CDK4 (Hsa) | marker via orthology, IEA based on CDK4 (Hsa)
- Cdk6: marker via orthology, IEA based on CDK6 (Hsa)
- Cdkn1a: marker via orthology, IEA based on CDKN1A (Hsa)
- Cdkn1b: marker via orthology, IEA based on CDKN1B (Hsa)
- Cdkn2b: implicated via orthology, IEA based on CDKN2B (Hsa)
- Chi3l1: marker via orthology, IEA based on CHI3L1 (Hsa)
- Chrna3: implicated via orthology, IEA based on CHRNA3 (Hsa)
- Chrna5: implicated via orthology, IEA based on CHRNA5 (Hsa)
- Chrnb4: implicated via orthology, IEA based on CHRNB4 (Hsa)
- Clptm1l (CLPTM1-like): implicated via orthology, IEA based on CLPTM1L (Hsa)
- Cmpk1: implicated via orthology, IEA based on CMPK1 (Hsa)
- Csf1r: marker via orthology, IEA based on CSF1R (Hsa) | implicated via orthology, IEA based on CSF1R (Hsa)
- Ctdspl: marker via orthology, IEA based on CTDSPL (Hsa)
- Cttn: marker via orthology, IEA based on CTTN (Hsa)
- Cux1 (cut-like homeobox 1): marker via orthology, IEA based on CUX1 (Hsa)
- Cxcr4: marker via orthology, IEA based on CXCR4 (Hsa)
- Cycs (cytochrome c, somatic): implicated via orthology, IEA based on CYCS (Hsa) | marker via orthology, IEA based on CYCS (Hsa)
- Cycs-ps9: implicated via orthology, IEA based on CYCS (Hsa) | marker via orthology, IEA based on CYCS (Hsa)
- Cycsl2: implicated via orthology, IEA based on CYCS (Hsa) | marker via orthology, IEA based on CYCS (Hsa)
- Cyp24a1: implicated via orthology, IEA based on CYP24A1 (Hsa) | marker via orthology, IEA based on CYP24A1 (Hsa)
- Dab2ip: marker via orthology, IEA based on DAB2IP (Hsa)
- Ddr1: implicated via orthology, IEA based on DDR1 (Hsa)
- Ddr2: marker via orthology, IEA based on DDR2 (Hsa)
- Diablo: marker via orthology, IEA based on DIABLO (Hsa)
- Diablol1: marker via orthology, IEA based on DIABLO (Hsa)
- Dnmt1: implicated via orthology, IEA based on DNMT1 (Hsa)
- E2f1: implicated via orthology, IEA based on E2F1 (Hsa) | marker via orthology, IEA based on E2F1 (Hsa)
- E2f3: implicated via orthology, IEA based on E2F3 (Hsa)
- Eef2: marker via orthology, IEA based on EEF2 (Hsa)
- Egf: marker via orthology, IEA based on EGF (Hsa)
- Egfr: implicated via orthology, IEA based on EGFR (Hsa) | marker via orthology, IEA based on EGFR (Hsa)
- Egr1: marker via orthology, IEA based on EGR1 (Hsa)
- Ehf: implicated via orthology, IEA based on EHF (Hsa)
- Eif4ebp1: marker via orthology, IEA based on EIF4EBP1 (Hsa)
- Epas1: implicated via orthology, IEA based on EPAS1 (Hsa)
- Ephx1: marker via orthology, IEA based on EPHX1 (Hsa)
- Erbb3: implicated via orthology, IEA based on ERBB3 (Hsa) | marker via orthology, IEA based on ERBB3 (Hsa)
- Ercc1: marker via orthology, IEA based on ERCC1 (Hsa)
- Ercc2: implicated via orthology, IEA based on ERCC2 (Hsa)
- Ercc3: implicated via orthology, IEA based on ERCC3 (Hsa)
- Ercc5: implicated via orthology, IEA based on ERCC5 (Hsa)
- Ercc6: implicated via orthology, IEA based on ERCC6 (Hsa)
- Esr1: implicated via orthology, IEA based on ESR1 (Hsa)
- Ezh2: marker via orthology, IEA based on EZH2 (Hsa)
- Fap: marker via orthology, IEA based on FAP (Hsa)
- Fat1: implicated via orthology, IEA based on FAT1 (Hsa)
- Fbxo11: implicated via orthology, IEA based on FBXO11 (Hsa)
- Fgf9: marker via orthology, IEA based on FGF9 (Hsa)
- Fgfr1: implicated via orthology, IEA based on FGFR1 (Hsa)
- Fgfr4: marker via orthology, IEA based on FGFR4 (Hsa) | implicated via orthology, IEA based on FGFR4 (Hsa)
- Fh: implicated via orthology, IEA based on FH (Hsa)
- Fhit: marker via orthology, IEA based on FHIT (Hsa)
- Fosl2: marker via orthology, IEA based on FOSL2 (Hsa)
- Foxa1: marker via orthology, IEA based on FOXA1 (Hsa)
- Foxa2: marker via orthology, IEA based on FOXA2 (Hsa)
- Foxl2: implicated via orthology, IEA based on FOXL2 (Hsa)
- Foxp1: marker via orthology, IEA based on FOXP1 (Hsa)
- Frzb: implicated via orthology, IEA based on FRZB (Hsa)
- Gc: implicated via orthology, IEA based on GC (Hsa)
- Gnaq: marker via orthology, IEA based on GNAQ (Hsa)
- Gpx1: implicated via orthology, IEA based on GPX1 (Hsa) | marker via orthology, IEA based on GPX1 (Hsa)
- Grp: marker via orthology, IEA based on GRP (Hsa)
- Gstp1: implicated via orthology, IEA based on GSTP1 (Hsa)
- H19: marker via orthology, IEA based on H19 (Hsa)
- Hdac3: implicated via orthology, IEA based on HDAC3 (Hsa)
- Hif1a: implicated via orthology, IEA based on HIF1A (Hsa)
- Hnrnpa1: marker via orthology, IEA based on HNRNPA1 (Hsa)
- Hnrnpa2b1: marker via orthology, IEA based on HNRNPA2B1 (Hsa)
- Hs3st2: implicated via orthology, IEA based on HS3ST2 (Hsa)
- Hspa1b: implicated via orthology, IEA based on HSPA1B (Hsa)
- Htra1: marker via orthology, IEA based on HTRA1 (Hsa)
- Icam1: marker via orthology, IEA based on ICAM1 (Hsa)
- Idh2: implicated via orthology, IEA based on IDH2 (Hsa)
- Ikzf2: marker via orthology, IEA based on IKZF2 (Hsa)
- Ikzf3: marker via orthology, IEA based on IKZF3 (Hsa)
- Il18: marker via orthology, IEA based on IL18 (Hsa)
- Il1a: implicated via orthology, IEA based on IL1A (Hsa)
- Il1b: implicated via orthology, IEA based on IL1B (Hsa)
- Il1rn: implicated via orthology, IEA based on IL1RN (Hsa)
- Il7: marker via orthology, IEA based on IL7 (Hsa)
- Il7r: implicated via orthology, IEA based on IL7R (Hsa) | marker via orthology, IEA based on IL7R (Hsa)
- Iqsec1 (IQ motif and Sec7 domain ArfGEF 1): marker via orthology, IEA based on IQSEC1 (Hsa)
- Ireb2 (iron responsive element binding protein 2): marker via orthology, IEA based on IREB2 (Hsa)
- Irf1: implicated via orthology, IEA based on IRF1 (Hsa)
- Irs4: marker via orthology, IEA based on IRS4 (Hsa)
- Itga9: marker via orthology, IEA based on ITGA9 (Hsa)
- Itgb1: marker via orthology, IEA based on ITGB1 (Hsa)
- Itgb3: marker via orthology, IEA based on ITGB3 (Hsa)
- Jak1: implicated via orthology, IEA based on JAK1 (Hsa)
- Jak2: implicated via orthology, IEA based on JAK2 (Hsa)
- Jmjd6: implicated via orthology, IEA based on JMJD6 (Hsa)
- Junb: marker via orthology, IEA based on JUNB (Hsa)
- Kat2a: marker via orthology, IEA based on KAT2A (Hsa)
- Kdm2a: implicated via orthology, IEA based on KDM2A (Hsa) | marker via orthology, IEA based on KDM2A (Hsa)
- Kdm3b: marker via orthology, IEA based on KDM3B (Hsa)
- Kdm5a (lysine demethylase 5A): marker via orthology, IEA based on KDM5A (Hsa)
- Kdm6a (lysine demethylase 6A): implicated via orthology, IEA based on KDM6A (Hsa)
- Kdr: implicated via orthology, IEA based on KDR (Hsa) | marker via orthology, IEA based on KDR (Hsa)
- Kmt2c: implicated via orthology, IEA based on KMT2C (Hsa)
- Kmt2d: implicated via orthology, IEA based on KMT2D (Hsa)
- L1cam: marker via orthology, IEA based on L1CAM (Hsa)
- Lamb3: marker via orthology, IEA based on LAMB3 (Hsa)
- Lamc2: marker via orthology, IEA based on LAMC2 (Hsa)
- Lep: marker via orthology, IEA based on LEP (Hsa)
- LOC120102174: marker via orthology, IEA based on MIF (Hsa)
- Lrp1b: implicated via orthology, IEA based on LRP1B (Hsa)
- Lta: marker via orthology, IEA based on LTA (Hsa)
- Ltf: implicated via orthology, IEA based on LTF (Hsa)
- Manf: implicated via orthology, IEA based on MANF (Hsa)
- Map2k4: implicated via orthology, IEA based on MAP2K4 (Hsa)
- Map2k7: implicated via orthology, IEA based on MAP2K7 (Hsa)
- Map3k1: implicated via orthology, IEA based on MAP3K1 (Hsa)
- Map3k8: marker via orthology, IEA based on MAP3K8 (Hsa)
- Mcl1 (MCL1 apoptosis regulator, BCL2 family member): implicated via orthology, IEA based on MCL1 (Hsa) | marker via orthology, IEA based on MCL1 (Hsa)
- Met: marker via orthology, IEA based on MET (Hsa)
- Mier3: marker via orthology, IEA based on MIER3 (Hsa)
- Mif: marker via orthology, IEA based on MIF (Hsa)
- Mif-ps1: marker via orthology, IEA based on MIF (Hsa)
- Mifl2: marker via orthology, IEA based on MIF (Hsa)
- Mifl3: marker via orthology, IEA based on MIF (Hsa)
- Mifl4: marker via orthology, IEA based on MIF (Hsa)
- Mill1: marker via orthology, IEA based on MICA (Hsa)
- Mir107: marker via orthology, IEA based on MIR107 (Hsa)
- Mir136: marker via orthology, IEA based on MIR136 (Hsa) | implicated via orthology, IEA based on MIR136 (Hsa)
- Mir146a: marker via orthology, IEA based on MIR146A (Hsa)
- Mir154: implicated via orthology, IEA based on MIR154 (Hsa)
- Mir193a: marker via orthology, IEA based on MIR193A (Hsa) | implicated via orthology, IEA based on MIR193A (Hsa)
- Mir196a2: implicated via orthology, IEA based on MIR196A2 (Hsa)
- Mir21: marker via orthology, IEA based on MIR21 (Hsa)
- Mir222: marker via orthology, IEA based on MIR222 (Hsa)
- Mir223: marker via orthology, IEA based on MIR223 (Hsa) | implicated via orthology, IEA based on MIR223 (Hsa)
- Mir29b1: implicated via orthology, IEA based on MIR29B1 (Hsa)
- Mir31: marker via orthology, IEA based on MIR31 (Hsa)
- Mir377: marker via orthology, IEA based on MIR377 (Hsa)
- Mir381: implicated via orthology, IEA based on MIR381 (Hsa)
- Mir484: implicated via orthology, IEA based on MIR484 (Hsa) | marker via orthology, IEA based on MIR484 (Hsa)
- Mir497: marker via orthology, IEA based on MIR497 (Hsa)
- Mir665: implicated via orthology, IEA based on MIR665 (Hsa) | marker via orthology, IEA based on MIR665 (Hsa)
- Mir671 (microRNA 671): marker via orthology, IEA based on MIR671 (Hsa)
- Mki67: marker via orthology, IEA based on MKI67 (Hsa)
- Mlh1: marker via orthology, IEA based on MLH1 (Hsa)
- Mmp2: marker via orthology, IEA based on MMP2 (Hsa)
- Mmp7: marker via orthology, IEA based on MMP7 (Hsa)
- Mmp9: marker via orthology, IEA based on MMP9 (Hsa)
- Msh2 (mutS homolog 2): implicated via orthology, IEA based on MSH2 (Hsa)
- Msh3: implicated via orthology, IEA based on MSH3 (Hsa)
- Msh5: implicated via orthology, IEA based on MSH5 (Hsa)
- Myd88: implicated via orthology, IEA based on MYD88 (Hsa) | marker via orthology, IEA based on MYD88 (Hsa)
- Nat1: implicated via orthology, IEA based on NAT1 (Hsa)
- Nat2: implicated via orthology, IEA based on NAT1 (Hsa)
- Nat3: implicated via orthology, IEA based on NAT1 (Hsa)
- Ncaph (non-SMC condensin I complex, subunit H): marker via orthology, IEA based on NCAPH (Hsa)
- Ncoa2: implicated via orthology, IEA based on NCOA2 (Hsa)
- Ndc80: marker via orthology, IEA based on NDC80 (Hsa)
- Nf1: marker via orthology, IEA based on NF1 (Hsa)
- Nf2: marker via orthology, IEA based on NF2 (Hsa)
- Nfkb1: implicated via orthology, IEA based on NFKB1 (Hsa) | marker via orthology, IEA based on NFKB1 (Hsa)
- Nqo1: implicated via orthology, IEA based on NQO1 (Hsa)
- Nr3c1: marker via orthology, IEA based on NR3C1 (Hsa)
- Nrp1: implicated via orthology, IEA based on NRP1 (Hsa)
- Nsd2: implicated via orthology, IEA based on NSD2 (Hsa)
- Nuf2: marker via orthology, IEA based on NUF2 (Hsa)
- Paox: implicated via orthology, IEA based on PAOX (Hsa)
- Pbrm1: implicated via orthology, IEA based on PBRM1 (Hsa)
- Pdpk1: marker via orthology, IEA based on PDPK1 (Hsa)
- Pecam1: marker via orthology, IEA based on PECAM1 (Hsa)
- Plau: implicated via orthology, IEA based on PLAU (Hsa)
- Plcg1: implicated via orthology, IEA based on PLCG1 (Hsa)
- Pole: implicated via orthology, IEA based on POLE (Hsa)
- Prdm14 (PR/SET domain 14): marker via orthology, IEA based on PRDM14 (Hsa) | implicated via orthology, IEA based on PRDM14 (Hsa)
- Prex2: marker via orthology, IEA based on PREX2 (Hsa)
- Prkaa1: marker via orthology, IEA based on PRKAA1 (Hsa)
- Prkcb: implicated via orthology, IEA based on PRKCB (Hsa)
- Prnp (prion protein): marker via orthology, IEA based on PRNP (Hsa)
- Pten: implicated via orthology, IEA based on PTEN (Hsa)
- Ptges: marker via orthology, IEA based on PTGES (Hsa)
- Ptgs2: implicated via orthology, IEA based on PTGS2 (Hsa)
- Ptprb: implicated via orthology, IEA based on PTPRB (Hsa) | marker via orthology, IEA based on PTPRB (Hsa)
- Rad21: implicated via orthology, IEA based on RAD21 (Hsa)
- Rad52 (RAD52 DNA repair protein): implicated via orthology, IEA based on RAD52 (Hsa)
- Rarb: implicated via orthology, IEA based on RARB (Hsa)
- Rassf1: implicated via orthology, IEA based on RASSF1 (Hsa)
- Rassf5: marker via orthology, IEA based on RASSF5 (Hsa)
- Rela: implicated via orthology, IEA based on RELA (Hsa)
- Robo1: marker, IEP PMID:15264215
- Rora: implicated via orthology, IEA based on RORA (Hsa)
- Rrm1: marker via orthology, IEA based on RRM1 (Hsa)
- Rrm2: marker via orthology, IEA based on RRM2 (Hsa)
- Runx1: marker via orthology, IEA based on RUNX1 (Hsa)
- Runx2: implicated via orthology, IEA based on RUNX2 (Hsa)
- Runx3 (RUNX family transcription factor 3): implicated via orthology, IEA based on RUNX3 (Hsa)
- Rxrg: implicated via orthology, IEA based on RXRG (Hsa)
- Scgb3a2: marker via orthology, IEA based on SCGB3A2 (Hsa)
- Sdha: implicated via orthology, IEA based on SDHA (Hsa)
- Sdhc: implicated via orthology, IEA based on SDHC (Hsa)
- Serpinf1: marker via orthology, IEA based on SERPINF1 (Hsa)
- Sftpb: implicated via orthology, IEA based on SFTPB (Hsa)
- Sftpd: implicated via orthology, IEA based on SFTPD (Hsa)
- Sirt1: marker via orthology, IEA based on SIRT1 (Hsa)
- Slc22a18: marker via orthology, IEA based on SLC67A1 (Hsa)
- Slc3a2: implicated via orthology, IEA based on SLC3A2 (Hsa) | marker via orthology, IEA based on SLC3A2 (Hsa)
- Slc7a5 (solute carrier family 7 member 5): marker via orthology, IEA based on SLC7A5 (Hsa)
- Smad3: marker via orthology, IEA based on SMAD3 (Hsa)
- Smarca4: implicated via orthology, IEA based on SMARCA4 (Hsa)
- Socs1: marker via orthology, IEA based on SOCS1 (Hsa)
- Sox30 (SRY-box transcription factor 30): marker via orthology, IEA based on SOX30 (Hsa)
- Sox4: marker via orthology, IEA based on SOX4 (Hsa)
- Spink1: marker via orthology, IEA based on SPINK1 (Hsa)
- Spink1l: marker via orthology, IEA based on SPINK1 (Hsa)
- Spop: marker via orthology, IEA based on SPOP (Hsa)
- Spp1: implicated via orthology, IEA based on SPP1 (Hsa)
- Srsf1 (serine and arginine rich splicing factor 1): marker via orthology, IEA based on SRSF1 (Hsa)
- Srsf2: marker via orthology, IEA based on SRSF2 (Hsa)
- Stat3: marker via orthology, IEA based on STAT3 (Hsa)
- Stat5b: marker via orthology, IEA based on STAT5B (Hsa)
- Stim1: marker via orthology, IEA based on STIM1 (Hsa)
- Tab2: marker via orthology, IEA based on TAB2 (Hsa)
- Tent5a: implicated via orthology, IEA based on TENT5A (Hsa)
- Tert: implicated via orthology, IEA based on TERT (Hsa)
- Tes: implicated via orthology, IEA based on TES (Hsa)
- Tesl (testis derived transcript-like): implicated via orthology, IEA based on TES (Hsa)
- Tesl1: implicated via orthology, IEA based on TES (Hsa)
- Tesl2: implicated via orthology, IEA based on TES (Hsa)
- Tet2: implicated via orthology, IEA based on TET2 (Hsa)
- Thbd: marker via orthology, IEA based on THBD (Hsa)
- Timp3: marker via orthology, IEA based on TIMP3 (Hsa)
- Tk1: marker via orthology, IEA based on TK1 (Hsa)
- Tlr9: marker via orthology, IEA based on TLR9 (Hsa)
- Tnf: implicated via orthology, IEA based on TNF (Hsa)
- Tnfrsf1a: marker via orthology, IEA based on TNFRSF1A (Hsa) | implicated via orthology, IEA based on TNFRSF1A (Hsa)
- Top2a: marker via orthology, IEA based on TOP2A (Hsa) | implicated via orthology, IEA based on TOP2A (Hsa)
- Tp53: marker via orthology, IEA based on TP53 (Hsa)
- Tp73: implicated via orthology, IEA based on TP73 (Hsa)
- Ttr (transthyretin): marker via orthology, IEA based on TTR (Hsa)
- Tubb1: implicated via orthology, IEA based on TUB2 (Sce)
- Tubb2a: implicated via orthology, IEA based on TUB2 (Sce)
- Tubb2b: implicated via orthology, IEA based on TUB2 (Sce)
- Tubb3 (tubulin, beta 3 class III): implicated via orthology, IEA based on TUB2 (Sce)
- Tubb4a: implicated via orthology, IEA based on TUB2 (Sce)
- Tubb4b: implicated via orthology, IEA based on TUB2 (Sce)
- Tubb5: implicated via orthology, IEA based on TUB2 (Sce)
- Tubb6 (tubulin, beta 6 class V): implicated via orthology, IEA based on TUB2 (Sce)
- Tymp: implicated via orthology, IEA based on TYMP (Hsa)
- Ubr5: marker via orthology, IEA based on UBR5 (Hsa)
- Ugt1a1: implicated via orthology, IEA based on UGT1A1 (Hsa)
- Vdr (vitamin D receptor): implicated via orthology, IEA based on VDR (Hsa)
- Vegfa: marker via orthology, IEA based on VEGFA (Hsa)
- Wrap53: implicated via orthology, IEA based on WRAP53 (Hsa)
- Xpo1: implicated via orthology, IEA based on XPO1 (Hsa)
- Xpo5 (exportin 5): implicated via orthology, IEA based on XPO5 (Hsa)
- Xrcc1: implicated via orthology, IEA based on XRCC1 (Hsa)
- Zfhx3: marker via orthology, IEA based on ZFHX3 (Hsa)

Further genes annotated to more specific terms (102):
Abce1, Akr1a1, Alx4, Ampd1, Anapc2, Apoc3, Atrx, Axin2, Azgp1, Bhlhe41, Bsg, Btk, Cadm1, Cbx5, Cbx7, Cd44, Cdc73, Cdh1, Chd4, Col10a1, Col6a5, Ctnnb1, Cyp1b1, Daxx, Dnmt3b,
Dpt, Dusp26, Dusp6, Eef2k, Ehmt2, Emsy, Emx2, Erbb2, Erbb4, Ergic3, Esco2, Esco2-ps2, Fas, Fes, Fubp1, Fut2, Fut8, Gjb2, Gpx3, Gsdma, Gsdmc, Gsdmd, Gsdme, Hoxb7, Hsp90b1,
Idh1, Igf2r, Ikzf1, Il1r2, Itgad, Jun, Kras, Lect2, Map2k1, Map4k4, Mir127, Mir193b, Mir20a, Mir210, Mir9-3, Muc1, Muc4, Myc, Nell2, Pdcd1, Pik3r1, Plod2, Pou6f1, Pramef12, Pramex1,
Prdm1, Ptch1, Ptger2, Ptk2, Ptpn13, Ptprj, Rbm10, Sdc1, Serpina3a, Serpina3c, Serpina3j, Serpina3l, Serpina3m, Serpina3n, Setd2, Slc1a5, Snrpb, Snrpe, Snrpel1, Snrpepl2, Src, Sult1a1, Syt13, Tns1, Traf4,
Xpc, Zpbp2
